Organism: Homo sapiens
Source: Gene Ontology annotations
Aspect: biological process
Evidence codes: IBA biological aspect of ancestor; IDA direct assay; IEA electronic annotation; TAS traceable author statement

Genes annotated directly (4):
- CAMP (cathelicidin antimicrobial peptide): involved in, IEA
- SLC34A1 (solute carrier family 34 member 1): involved in, IEA
- SERPINE1 (serpin family E member 1): involved in, IDA PMID:27046084
- DSPP (dentin sialophosphoprotein): involved in, TAS PMID:8995371; TAS PMID:9879917; IBA

GO term: dentinogenesis
The process whose specific outcome is the formation of dentin, the mineralized tissue that constitutes the major bulk of teeth. Dentin may be one of three types: primary dentin, secondary dentin, and tertiary dentin.
Identifier: GO:0097187
Synonyms: dentin development; dentine development
Parent terms: is a odontogenesis of dentin-containing tooth; is a anatomical structure formation involved in morphogenesis
